Disease: Hereditary persistence of fetal hemoglobin thalassemia
Species: Homo sapiens
Database: DisGeNET, all sources
UMLS: C0271994
Class: Disease or Syndrome

Score 0.1 to 0.3 (5):
HBA1 HBA2 HBB HBG1 HBG2

Score below 0.1, mostly text-mined (30):
HBD, HPFH2, HBFQTL2, KLF1, CUX1, CTAA1, DNASE1, GATA1, HMGB1, LNPEP, NPPA, SERPINB6, PSMB6, SEA, SP1, TSPYL1, YY1, YBX3, HACD1, HMGB1P5, CAP1, SORBS1, BRD4, DLL1, ZBTB7A,
BCL11A, QRSL1, ARID1B, LINC01194, HBB-3'HS1
